Relations of Homo sapiens PRR11 in MSigDB transcription factor motif sets, through Pathway Commons

PRR11 has its expression controlled by DDIT3; HMGA1; HOXA9; LEF1; MEIS1; MYOD1; NR1H3; PCBP1; POU1F1; REPIN1; RXRB; SP1; STAT1; STAT6.